# AAK1 (AP2 associated kinase 1)

Organism: Homo sapiens
Source: KEA3, STRING.bind library
Content: physical partners from STRING

Interacting proteins (158):
AP4B1, SNX18, UBC, VAMP8, TGOLN2, SYT9, ARRB2, AP3S1, AVP, DVL3, WNK1, HSPA8, LRP5, DNM3, AVPR2, DNAJC6, VAMP2, AMPH, VAMP4, STON2, VAMP3, SYNRG, RABGEF1, SLC2A13, SH3GL2,
AGTR1, RPS27A, IL7R, LRP5L, AP1S2, WASL, STON1, WNT5A, CBL, REPS2, AP3B1, FCHO2, RAB5A, REPS1, EPN1, EPN3, HIP1, DNM1L, AP4E1, PACSIN3, SLC2A8, SYT1, WAS, TF, COPB1,
ADRB2, CD3G, BIN1, AP2A2, DAB2, EPS15, SEC24B, SYNJ2, FZD4, EGF, CLTC, AP2A1, GAPVD1, TRIP10, SLC2A12, OCRL, AP2B1, AP1S1, SYT2, MX1, SYT8, ARPC1A, SLC2A6, SGIP1, FCHO1,
EGFR, DVL2, GBA2, PACSIN1, AGFG1, ARPC3, DNM1, AP1G1, GAK, DNM2, EYA4, UBA52, PICALM, SNX9, AP1G2, HIP1R, APOB, ITSN2, AP2M1, ARRB1, EPS15L1, KIAA0319, TFRC, CCDC88A, ARPC4,
MX2, VAMP7, CLTA, AP3S2, CD3D, CLTB, SH3GL3, SYT11, NECAP1, AP1B1, UBE2D2, AP1S3, ENTHD1, CFTR, SH3GL1, ACTR2, SH3KBP1, PACSIN2, HGS, NECAP2, TACR1, RAB5B, AP3D1, AP2S1, SLC18A3,
PIK3C2A, SLC2A10, UBB, FNBP1L, CLTCL1, BIN3, CLHC1, CTTN, M6PR, SYNJ1, STAM2, CHRM2, AP4S1, FNBP1, LDLRAP1, LRP2, IGF2R, ITSN1, EPN2, ARPC5, LUZP1, SNAP91, SCARB2, LDLR, GAS7,
CD4, ARPC2, RAB5C, BIN2, ACTR3, STAM, A1BG-AS1, AP3B2
